Organism: Homo sapiens
Source: miEAA, GO Annotations indirect mature

microRNAs (291):
hsa-let-7a-3p hsa-let-7b-3p hsa-let-7b-5p hsa-let-7f-1-3p hsa-let-7f-2-3p hsa-miR-101-3p hsa-miR-106a-5p hsa-miR-106b-3p hsa-miR-106b-5p hsa-miR-1179 hsa-miR-1185-1-3p hsa-miR-1185-2-3p hsa-miR-1185-5p hsa-miR-1199-5p hsa-miR-1228-3p hsa-miR-125a-3p hsa-miR-125a-5p hsa-miR-125b-5p hsa-miR-126-3p hsa-miR-126-5p hsa-miR-1265 hsa-miR-1276 hsa-miR-1277-5p hsa-miR-1279 hsa-miR-1295b-5p
hsa-miR-1297 hsa-miR-1304-3p hsa-miR-130a-3p hsa-miR-130b-3p hsa-miR-130b-5p hsa-miR-134-3p hsa-miR-136-5p hsa-miR-141-5p hsa-miR-144-3p hsa-miR-1468-3p hsa-miR-1470 hsa-miR-148a-5p hsa-miR-149-5p hsa-miR-151a-3p hsa-miR-155-5p hsa-miR-15a-5p hsa-miR-15b-5p hsa-miR-16-5p hsa-miR-17-5p hsa-miR-181a-2-3p hsa-miR-183-5p hsa-miR-186-5p hsa-miR-18a-3p hsa-miR-190a-3p hsa-miR-1912-3p
hsa-miR-192-3p hsa-miR-192-5p hsa-miR-193b-3p hsa-miR-195-5p hsa-miR-197-3p hsa-miR-199a-5p hsa-miR-19a-3p hsa-miR-19b-3p hsa-miR-204-5p hsa-miR-20a-5p hsa-miR-20b-5p hsa-miR-21-5p hsa-miR-2114-3p hsa-miR-2116-3p hsa-miR-215-5p hsa-miR-216a-5p hsa-miR-216b-5p hsa-miR-223-5p hsa-miR-2355-5p hsa-miR-24-1-5p hsa-miR-2467-5p hsa-miR-2682-3p hsa-miR-26a-5p hsa-miR-26b-5p hsa-miR-27a-3p
hsa-miR-27b-3p hsa-miR-297 hsa-miR-29a-5p hsa-miR-300 hsa-miR-301a-3p hsa-miR-301b-3p hsa-miR-302a-5p hsa-miR-302f hsa-miR-3123 hsa-miR-3130-5p hsa-miR-3154 hsa-miR-3158-5p hsa-miR-3160-5p hsa-miR-3180-5p hsa-miR-3183 hsa-miR-3184-3p hsa-miR-3188 hsa-miR-3190-3p hsa-miR-3192-3p hsa-miR-32-3p hsa-miR-320a-3p hsa-miR-329-3p hsa-miR-331-3p hsa-miR-335-5p hsa-miR-3609
hsa-miR-3613-3p hsa-miR-3614-3p hsa-miR-362-3p hsa-miR-363-5p hsa-miR-3665 hsa-miR-3666 hsa-miR-3679-5p hsa-miR-3685 hsa-miR-3691-3p hsa-miR-371b-5p hsa-miR-373-5p hsa-miR-378a-3p hsa-miR-381-3p hsa-miR-384 hsa-miR-3914 hsa-miR-3915 hsa-miR-3920 hsa-miR-3924 hsa-miR-3925-5p hsa-miR-3928-3p hsa-miR-3941 hsa-miR-3975 hsa-miR-411-5p hsa-miR-423-3p hsa-miR-424-5p
hsa-miR-4257 hsa-miR-4267 hsa-miR-4268 hsa-miR-4272 hsa-miR-4295 hsa-miR-4297 hsa-miR-4303 hsa-miR-4448 hsa-miR-4463 hsa-miR-4465 hsa-miR-4469 hsa-miR-4477a hsa-miR-4482-5p hsa-miR-4490 hsa-miR-4499 hsa-miR-452-5p hsa-miR-4524a-5p hsa-miR-4524b-5p hsa-miR-454-3p hsa-miR-4639-5p hsa-miR-4645-3p hsa-miR-4652-3p hsa-miR-4666a-3p hsa-miR-4667-3p hsa-miR-4668-5p
hsa-miR-4670-5p hsa-miR-4676-3p hsa-miR-4691-5p hsa-miR-4700-3p hsa-miR-4710 hsa-miR-4723-3p hsa-miR-4743-3p hsa-miR-4753-3p hsa-miR-4762-3p hsa-miR-4766-5p hsa-miR-4768-5p hsa-miR-4769-3p hsa-miR-4774-5p hsa-miR-4775 hsa-miR-4779 hsa-miR-4789-5p hsa-miR-4795-3p hsa-miR-4796-3p hsa-miR-483-3p hsa-miR-485-5p hsa-miR-495-5p hsa-miR-497-5p hsa-miR-5007-3p hsa-miR-500a-5p hsa-miR-501-5p
hsa-miR-5010-3p hsa-miR-5011-5p hsa-miR-503-5p hsa-miR-506-3p hsa-miR-511-3p hsa-miR-515-5p hsa-miR-5189-3p hsa-miR-5196-3p hsa-miR-519a-3p hsa-miR-519b-3p hsa-miR-519c-3p hsa-miR-519d-3p hsa-miR-519d-5p hsa-miR-519e-5p hsa-miR-520a-5p hsa-miR-525-5p hsa-miR-526b-3p hsa-miR-532-3p hsa-miR-545-5p hsa-miR-548a-3p hsa-miR-548ah-5p hsa-miR-548aj-5p hsa-miR-548ar-3p hsa-miR-548as-3p hsa-miR-548av-5p
hsa-miR-548aw hsa-miR-548az-3p hsa-miR-548e-3p hsa-miR-548f-3p hsa-miR-548f-5p hsa-miR-548g-5p hsa-miR-548k hsa-miR-548n hsa-miR-548x-5p hsa-miR-550a-5p hsa-miR-5581-5p hsa-miR-5582-3p hsa-miR-5589-3p hsa-miR-567 hsa-miR-5697 hsa-miR-5699-5p hsa-miR-583 hsa-miR-590-3p hsa-miR-603 hsa-miR-606 hsa-miR-6076 hsa-miR-6077 hsa-miR-6124 hsa-miR-615-3p hsa-miR-616-5p
hsa-miR-646 hsa-miR-6502-3p hsa-miR-6509-3p hsa-miR-6512-3p hsa-miR-6515-3p hsa-miR-657 hsa-miR-660-5p hsa-miR-670-3p hsa-miR-6720-5p hsa-miR-6732-5p hsa-miR-6745 hsa-miR-6747-5p hsa-miR-6749-3p hsa-miR-6751-3p hsa-miR-6752-5p hsa-miR-6755-3p hsa-miR-6764-3p hsa-miR-6769b-3p hsa-miR-6770-5p hsa-miR-6772-3p hsa-miR-6780a-3p hsa-miR-6781-3p hsa-miR-6792-3p hsa-miR-6795-3p hsa-miR-6797-3p
hsa-miR-6800-3p hsa-miR-6804-5p hsa-miR-6806-5p hsa-miR-6807-5p hsa-miR-6817-3p hsa-miR-6819-3p hsa-miR-6823-3p hsa-miR-6824-3p hsa-miR-6832-3p hsa-miR-6832-5p hsa-miR-6833-3p hsa-miR-6838-5p hsa-miR-6840-3p hsa-miR-6842-5p hsa-miR-6849-3p hsa-miR-6858-3p hsa-miR-6867-5p hsa-miR-6873-3p hsa-miR-6877-3p hsa-miR-6884-5p hsa-miR-6887-3p hsa-miR-7-1-3p hsa-miR-7-2-3p hsa-miR-7-5p hsa-miR-7110-3p
hsa-miR-7110-5p hsa-miR-7114-5p hsa-miR-7515 hsa-miR-765 hsa-miR-7849-3p hsa-miR-8054 hsa-miR-8063 hsa-miR-8485 hsa-miR-873-5p hsa-miR-877-3p hsa-miR-891b hsa-miR-892c-3p hsa-miR-93-3p hsa-miR-93-5p hsa-miR-944 hsa-miR-98-3p

microRNA set: regulation of monoatomic cation transmembrane transport (GO:1904062)
